# fatty acid elongation, saturated fatty acid

Organism: Drosophila melanogaster
Source: Gene Ontology annotations
Aspect: biological process
Evidence codes: IBA biological aspect of ancestor; IMP mutant phenotype

Elongation of a saturated fatty acid chain.

Genes annotated directly (1):
- Baldspot (baldspot): involved in, IMP PMID:26214738; IBA

Genes annotated directly: involved in, IBA (19):
- bond (james bond)
- CG16904 (uncharacterized protein)
- CG17821 (uncharacterized protein)
- CG18609 (uncharacterized protein)
- CG30008 (uncharacterized protein)
- CG31141 (uncharacterized protein)
- CG31522 (uncharacterized protein)
- CG31523 (uncharacterized protein)
- CG33110 (uncharacterized protein)
- CG5326 (uncharacterized protein)
- CG6660 (uncharacterized protein)
- CG8534 (uncharacterized protein)
- CG9458 (uncharacterized protein)
- CG9459 (uncharacterized protein)
- Elo68alpha (Elongase 68alpha)
- Elo68beta (Elongase 68beta)
- eloF (elongase F)
- Elovl7 (ELOVL fatty acid elongase 7)
- sit (stuck in traffic)

Identifier: GO:0019367
Parent terms: is a fatty acid elongation
